# CDK14 (cyclin dependent kinase 14)

Organism: Homo sapiens
Source: KEA3, PhosphoSitePlus 2021 library
Content: substrates from PhosphoSitePlus

Substrates (4):
CCNY, LRP6, PPP1R2, TAGLN2
